Phenotype: abnormal otic ganglion morphology
Species: Mus musculus
Database: Mouse Genome Informatics, Mammalian Phenotype annotations of single-gene genotypes
Description: any structural anomaly of the ganglion that supplies nerve fibers to the parotid gland
Identifier: MP:0008315
Synonyms: abnormal Arnold ganglion morphology; abnormal auricular ganglion morphology; abnormal otic ganglia morphology; abnormal otoganglion morphology
Parent terms: is a abnormal parasympathetic ganglion morphology; is a abnormal glossopharyngeal ganglion morphology

Genes whose perturbation gives this phenotype (3):
- Gfra1 (glial cell line derived neurotrophic factor family receptor alpha 1): Gfra1<tm1Bjh>/Gfra1<tm1Bjh> PMID:11069590
- Phox2a (paired-like homeobox 2a): Phox2a<tm1.1Sgu>/Phox2a<tm1.1Sgu> PMID:10882479; Phox2a<tm1Jbr>/Phox2a<tm1Jbr> PMID:9115735
- Nrtn (neurturin): Nrtn<tm1Jmi>/Nrtn<tm1Jmi> PMID:10069332
